Organism: Saccharomyces cerevisiae S288C
Source: Gene Ontology annotations
Aspect: molecular function
Evidence codes: IBA biological aspect of ancestor; IDA direct assay; IEA electronic annotation; IMP mutant phenotype; ISS sequence or structural similarity; RCA reviewed computational analysis

Genes annotated directly (2):
- DUG3 (glutamine amidotransferase subunit DUG3): enables, ISS PMID:17179087
- ADE4: enables, IDA PMID:11689683; IMP PMID:11689683; IMP PMID:6376509; IEA; 5 more

GO term: amidophosphoribosyltransferase activity
Catalysis of the reaction: 5-phospho-beta-D-ribosylamine + L-glutamate + diphosphate = 5-phospho-alpha-D-ribose 1-diphosphate + L-glutamine + H2O.
Identifier: GO:0004044
Parent terms: is a pentosyltransferase activity
